# putrescine transport

Organism: Danio rerio
Source: Gene Ontology annotations
Aspect: biological process
Evidence codes: IEA electronic annotation

The directed movement of putrescine into, out of or within a cell, or between cells, by means of some agent such as a transporter or pore. Putrescine is 1,4-diaminobutane, the polyamine formed by decarboxylation of ornithine and the metabolic precursor of spermidine and spermine.

Genes annotated directly (1):
- atp13a3 (ATPase 13A3): involved in, IEA

Identifier: GO:0015847
Parent terms: is a polyamine transport
